CHEMBL519697
Homo sapiens, DSigDB

Evidence: kinase inhibitor profiling, Roche panel

Targets (1):
- CHEK2 (checkpoint kinase 2): Ki 10.0 nM
